# Breast_Creighton08_2154genes

Organism: Homo sapiens
Source: GeneSigDB
Tissue: Breast
Study organism: Human
Platform: affy_U133A_2
Source paper: PMID 18757322, TableS11

Supplementary Data File 1

Genes (1803):
H2AJ, NOC4L, DNAAF4, EMP3, FERRY3, PKIG, DDIT3, MRPL58, CRIP2, BRD8, NCAPH, SLC5A3, MCM2, ZFYVE26, TIPIN, H3C10, EHHADH, FOXM1, G6PD, CLCN3, CENPM, MCCC1, NDRG1, CLSTN3, KIF15,
IFT140, NOP2, GBF1, PNKP, ACLY, FRAT2, STXBP3, CCN2, CARS2, MGAT4A, NPY1R, LOXL1, PIK3R3, TPM1, NPY5R, UTP18, GRK2, SATL1, CIRSR, MAGED4, SHCBP1, MRPL28, NEMP1, CCNF, CITED2,
FBXL4, BTG3, ATG14, SLC25A32, NEK2, KIF20A, DLGAP5, MAP2K5, MAPKAPK5, ORMDL2, NAA10, RRP15, WARS1, ZNF345, SLC1A4, SKA1, EIF1, CXXC4, EHF, FHL2, IFIH1, SERPINA1, ZNF593, CKS2, DPY19L1,
SNRPA, TPK1, TMEM123, MR1, TUBG1, LDLRAD4, SULT2B1, SNX1, GIT2, CLU, XPC, ICE2, FN1, CRBN, CD59, H2AC6, KLC2, METTL22, DDIT4, HSD17B6, ETV5, ZKSCAN8, HECA, FEZ1, KIFAP3,
RPS6KB2, L1CAM, TOX3, DIRAS2, PBK, STUB1, TMX2, TMEM121, BTD, PDCD5, TRAF4, CTNNAL1, ANKRD17, EIF2AK1, DUSP12, BCL7C, GRAMD1C, KIF18A, BCL2L2, IPO9, BRCC3, RTL10, NDUFAF4, STRA13, GSTM1,
NMI, LOXL2, POLR2M, GFUS, RBM25, KLC1, CAMK2B, TRIM8, ANTKMT, NDUFS7, ZNF580, DNMT3B, PBLD, ASPH, WDR18, LGALS8, SHFL, ELOVL6, RFC5, RRN3, PRR15L, LPCAT3, SPHAR, ACYP2, UPF3B,
OAT, FGFR2, TTC13, ACTN1, AL359259.1, PAQR4, GABPB1, F2RL1, APAF1, PAN2, SPSB3, KANK1, KIF2C, RBMX, NME4, DUSP4, VPS33A, GINS3, RRM1, GART, NPR2, ARID4A, PCMTD2, SLC1A2, RNF144A,
PIMREG, RUNDC3B, YTHDC2, DHRS11, SUPT6H, SPHK1, PTPN2, GRSF1, SMPD4, AURKA, MAK16, RAPGEF2, GOLGB1, RNF13, NIPBL, PRKD1, CRIPT, MARCHF8, CEP57, PINK1, RFTN1, MINDY1, TUBB4B, ADCY3, HMMR,
OGA, GRWD1, KLHL7, ARNT, MYO1B, ALDOC, KCNS3, MAPT, NDUFS8, POLR3K, GUCY1B1, EBP, PHF11, ATAD2B, RAB5IF, RALBP1, SRI, CARF, OGFOD1, INPP5K, SH3BP5, PSRC1, CKB, EOGT, IFT74,
MRPS27, SLC39A4, DHFR, PNN, SLC7A11, KIF11, FOXO3, GLRX, MYBBP1A, ALDH3A2, TMEM59, CA8, PPP1R3D, METTL1, FUBP1, ARHGEF9, BAMBI, IGSF1, AC026271.3, DNMT1, OVOL2, PEX1, APLP1, ABCE1, PNMA2,
MRPS12, SLC25A44, RESF1, SLC35D2, LITAF, ZSCAN12, RNF44, CIAPIN1, RANBP9, GEMIN2, BRD4, PRKACA, AK1, HCFC2, R3HDM2, STK17B, MIA3, KCNN2, KANSL1L, BEX4, MAGEH1, CDC14B, POT1, TARBP1, NFIB,
RIN2, ACOT7, PAK1IP1, ISG20L2, MTRF1, NCK2, RBL1, CDK19, ASPM, F12, TFAP2A, MARF1, CIRBP, ABCB7, IL1R1, TPST2, TMEM187, GNA14, H4C4, ABCF2, GMPR2, NNT, WDR4, PPT1, PPP2CA,
PRNP, SLC52A2, CBX7, ZNF280D, NKAIN1, SLIT1, PYCR1, CTSV, PRR14, ADISSP, GNPDA1, RRS1, CCDC170, BCS1L, AVPI1, AC013461.1, SLC31A1, RNF40, ANK3, TNIP1, TMEM80, TCEA1, ALDH6A1, MAP1LC3B, TMEM50A,
CYLC1, CAV2, ERBB3, CARHSP1, RIGI, IQSEC2, FERMT1, PBXIP1, EDEM3, GEM, CLGN, CARS1, MT1F, MALL, H2AZ1, RALGAPA1, ZNF592, WDR70, GLG1, CDC42EP1, MGP, SFXN3, HSPA14, IPO4, CDC25A,
GPR37, PCSK6, ENDOG, TNFRSF11B, NAT1, PKMYT1, SMCO4, C9orf40, YIF1A, THBS3, DSCC1, TRIP13, OPTN, RRP1, ACTN4, PTP4A1, ENTPD6, PARP8, KIAA0513, DHCR7, ZBED8, EML1, RHBDD3, CYB561, EGLN2,
SPRY2, KMT5A, NRGN, SNX24, NIP7, SMARCE1, MORC4, DDX11, RPS6KA3, MCM10, PUM3, ANP32E, RABL6, SACS, ERMAP, YPEL1, PNP, LYPLA2, PHLDA2, GOLGA1, ITGAE, NBAS, SP110, KRT86, MAGOHB,
LIG1, BBS9, DUSP8, CDKN3, CA4, RRP1B, CCNE1, TIMM8B, NME5, GINS2, WASHC2C, ABCA12, TSC22D3, SPDL1, ATG13, ARHGAP32, MVD, OTULINL, PGBD5, SPTLC2, CSE1L, DHX40, SLC22A5, DDB2, DSG2,
GREB1, ITM2B, MYL5, EVA1B, CNOT8, MBD3, EZH2, CAPN9, THOP1, RBL2, CYCS, H2BC9, JADE3, IL2RB, GRB7, RAB29, SOX4, LANCL1, ZNF350, PDCD11, IFRD2, RFC2, FMO5, PMP22, ELP5,
TUBB6, N4BP2L1, SMC2, AK4, ACTG2, DEPTOR, WASHC3, CHST11, RAB9A, GNA12, SLC7A5, THG1L, EAPP, TIMELESS, CTSC, TACC1, SYNRG, YIPF4, DIDO1, INF2, CAPG, TLE2, ZNF394, SAP18, TGFA,
KCNMA1, MYLIP, PBX1, RDH11, PLEKHM1, ZNF354A, WDR59, TSG101, BLVRB, CYBRD1, RPS6KA4, RASA4, ARPC1B, CBS, TSPAN15, H2BC4, VRK3, CEBPB, ZNF185, SLC19A1, TNIK, VPS4A, API5, POLR2D, ENTR1,
NCS1, TFPI, RNASEH1, MIR601, WDR33, QPRT, SNRPA1, RCOR3, PALLD, QKI, TMC6, ACAT1, PPP5C, MRPL4, FOS, NDC80, EFHD1, HGH1, AARS1, SNORA11, MAFF, PRPF3, TARS1, TUBA1B, LUM,
TAF1D, ELF3, NAP1L1, AEN, ARMCX1, TSPAN12, PSD3, MAP2K3, S100A8, COPS3, MAP2K2, CEBPA, FLNB, VARS1, TMEM106B, PHYH, DBF4, FAM169A, IFT38, MRPS18A, AUH, PKP3, PTPN21, WDR19, PIK3CA,
SREBF1, RAMP1, NUDC, DDX17, TMEM94, DR1, CXCR4, MXD3, COX19, SAXO6, DBI, PLLP, PLAUR, TRIM14, CPTP, FRK, CPD, ID4, SCUBE2, RMND5A, DPH2, LONP1, NOLC1, CBX5, GSAP,
RCBTB2, KDM3A, BIK, SERPINA3, ZNF254, LHX2, ADGRA3, FBXO5, ORC3, CENPI, MYBL2, SLCO4A1, HJURP, CTDSP2, ZNF302, MAD2L1, VIM, PRR7, DNAJC9, KCTD12, E2F1, SLC29A2, HNMT, RASGRP1, AURKB,
ANKRA2, EIF3J, FXYD3, PDZRN3, CENPN, C14orf93, ELP4, MED14, MTSS1, TRAF3, UBE2I, STAG2, SLC35E2B, DNM1, HEY2, NOP56, GEMIN6, CDK1, KB-1183D5.9, FBXO3, FYN, YPEL5, TARS2, HGSNAT, PRC1,
SAC3D1, COL9A3, FDFT1, BUB1B, NME1-NME2, CD302, PAH, IFRD1, RAMP3, CADPS2, PLCL1, SLC27A6, HMGCS1, NUP62CL, CCNE2, MKS1, FADS1, ADPRM, FUCA1, SIK3, DTL, ARMCX2, PLEKHO2, PMPCB, CLMN,
SEC24B, ARB2A, BOP1, VSIG10, MEIS1, CRELD2, CDK16, MYBL1, EPHX2, HLA-E, DEPDC1, ADCY1, ISG15, EGR3, RPL39L, STOM, H2AX, TCF7L1, H2BC5, POF1B, HSPH1, RECQL5, PPIF, FARSA, ABCC5,
LIPA, DHRS12, NETO2, LMNA, TIMM8A, DCAF6, NCAPD2, NFS1, SDF2L1, STRN4, DSCAM, SORL1, TMEM97, NEAT1, KLHDC2, CDT1, SMARCA2, EFEMP1, RNF216, CLN6, DBP, LARGE1, SEL1L, ATAD3A, RCBTB1,
SMG5, UCP2, OLFML3, HRAS, GAL, TIGAR, SRRT, CENPA, PGM3, POLE2, SLC7A6, SUV39H1, SEPTIN10, DRAM1, ISG20, HACL2, SULT1A4, BSDC1, MTUS1, SHC1, RAB17, CD24P4, LHX6, CDKN1B, FAH,
ENC1, BBS10, PNRC1, GLT8D1, PARVA, CNTRL, CRYZL1, CLTB, MAD1L1, TUBB4A, NCOA2, MSTO1, SPTSSA, TOMM40, MATN2, EHD1, SLC5A6, CAMKMT, PFKFB3, GPX3, BNIP3L, FASTKD4, RBM14, H2AC25, RFK,
STIMATE, CCNA2, DOCK4, EXOSC8, CHST15, TNS3, SNED1, COQ2, EXOSC2, NLE1, ING1, NR2F2, PEPD, PAM16, SPATA7, TWNK, CEP63, MFSD1, SYF2, SOCS2, DUT, CDK2, GRN, CTC-338M12.4, BCL2,
TGFBI, HEATR3, TOR3A, GAB2, PCDH8, PGAP6, CTPS1, FZD2, FLAD1, TUBB3, GABARAPL2, GABARAPL3, AK2, TK1, LBR, ST6GALNAC2, UGT2B15, TUBG2, PPOX, KIAA0930, INSIG1, DUSP10, GPRC5A, DYNC2LI1, WDHD1,
DUSP2, PTGER4, BMAL1, CENPU, AUNIP, CRYL1, FILIP1L, OLFM1, MLF2, ELOVL2, GLUL, ZHX2, MRPS17, PLAC1, HLA-DQB1, AC012621.2, GPI, BAK1, CASK, MRM2, ASF1B, C6orf62, RPP25, STK17A, LETM1,
UTP14A, TNFSF10, PSMC3IP, TMEM109, UCHL3, RWDD2A, IDI1, EFHD2, TIMM17B, SH3YL1, TUBA1C, TBC1D5, UBE2H, ABCD4, BRCA2, THNSL2, PCTP, METRN, PPP2R5C, PPME1, DMP1, GDF15, PCDHAC2, FDPS, MANBA,
PWP1, TBC1D15, KIF3C, ARL1, ATP8A1, USP5, CEP68, EXOSC9, EIF2B3, SERINC1, ZNF277, MID1, VPS41, ARHGAP12, SREBF2, GALNT14, ACTA2, AC000120.8, UBE2C, PMM2, NOL6, ADD3, PEX11A, CUL4B, NUMA1,
MAF, MTRR, VCL, SNRPB, CCND3, POLE, OSBPL1A, MMP10, EFNA1, GPR137B, FAM114A1, SP100, HSPA4, FJX1, KDELR3, SLC10A3, CEP55, RAP2C, ABHD10, ASB13, VAV3, RPP40, RCE1, NREP, EED,
CYP27B1, LSG1, PRR3, PDLIM7, SLC3A2, MICB, ZNF787, MVP, MARS1, CCNA1, RNF187, PDK2, NUPR1, IGSF3, ANXA4, EPB41L4A, RARG, CPNE3, SCARB1, NRIP1, KRT23, HAUS7, TIMP3, GALC, TACC3,
EYA2, PYROXD1, GCHFR, HERC6, LIMA1, MFN2, NUP205, FHL1, NOL10, P4HA2, RBM10, CRABP2, GMNN, ALMS1, PAK4, CADM1, PALMD, SYCP2, NUSAP1, CSRP1, SPAG1, MRE11, NEK11, CDCA3, TRIM13,
H2BC21, TMEM254, SHB, ISYNA1, RPL28, RRP7A, SPC25, NUP155, ATP8A2, C11orf24, ANOS1, BCLAF1, WDR62, SMC4, CLPB, TIMM44, CDC20, ORAI3, PFKP, AGPAT3, AGMAT, MXI1, BHLHE41, VEGFA, MIOS,
DNAJA1, APPL2, RAD51AP1, USB1, NXPH4, THADA, WDR74, IRF1, MT1E, SNX10, TOM1L1, LAD1, MRPL2, ARID5B, MBTPS1, MCM6, ATP5F1D, BRAF, HSD17B11, IRS1, ADAP2, RRAGB, CDCA4, ASCL1, TCP1,
TYMS, CYC1, MED23, NKAPD1, RP4-564F22.2, EGR2, PRKAR1B, TP53I3, NBR1, CRTAP, PPWD1, SEPTIN10P1, NKX2-8, MUM1, GOLPH3L, SLC29A1, CCDC85B, SYNE3, BRWD1, TTC33, SAMD4A, BPTF, DIO1, EIF4EBP1, DVL3,
REXO2, FGF13, USP18, AGGF1, PGCKA1, SLC24A1, RALY, OLFML2A, RP1-142O9.1, DOHH, CAV1, SGCG, TSEN2, GSTM3, OSER1, VPS4B, BTG2, MAP3K8, SRSF2, SLC38A2, CMC2, NMRK1, NUDT1, MAOA, GTPBP2,
UTP14C, NCOA4, IQCK, PLSCR4, OARD1, DDX21, BMP1, ALDH5A1, NQO2, PPP3R1, H2BC8, HPS6, SIDT1, SLCO3A1, PCOLCE2, PHF3, DYNC2H1, H2AC8, EIF5, H1-10, NEDD4L, AL360181.1, PPM1E, ATXN3, COA7,
WSB1, RAD51C, FBN2, LAMTOR3, JMJD6, KBTBD4, CDC14A, RUFY1, STIP1, HPCAL1, SGMS1, DCPS, CROT, FASTK, NCSTN, HSPA9, KPNA1, FLNA, TP63, PIK3R4, TMEM135, IP6K2, LRP8, PDSS1, RPL31,
FAM149B1, IP6K1, H3C2, SKAP2, SOX3, BAZ2B, RAPGEF4, GPSM2, FABP5P11, MSX1, C2CD5, MME, UBL4A, CBX4, PCK2, GDF11, CDCA8, FAXDC2, FANCA, MNT, CTSF, PARP16, ATG9A, KCTD5, SERINC3,
NOC3L, ING4, ATG101, ARID5A, PPFIA3, MRPL9, PTPN13, SMAD3, ZYX, LRIG1, APEX1, RSBN1, MED13L, C1GALT1C1, NEK7, CYP2J2, SARS1, OPN3, NCAPG2, WDR45, TMEM222, FOXN3, MLLT11, COLEC12, PPFIBP1,
DESI1, ZNF473, POLI, SLC7A1, TELO2, PRSS23, APOE, PRIM1, ARHGAP33, AIMP2, ITGB5, ADGRG1, MPHOSPH9, RASSF1, BLNK, ARPC5L, REX1BD, CD55, FEN1, HOMER2, NBEA, RSRP1, MRPS10, SOCS1, GLS,
TUBA4A, ESPL1, TCOF1, ADRM1, TCEAL1, HPN, JAK1, VIPAS39, MFAP3L, CDKN2C, TROAP, CAND1, EXOC1, TRMT1L, IL6ST, TPI1, KRT18P38, TOGARAM1, RNASE4, BAG3, PDCD4, WDR46, PIGA, LHFPL2, SLC25A22,
MKI67, CAMK2G, MYOF, FXR1, TNFRSF12A, DCAF11, SLC35A1, UPK1A, PLPP1, APPBP2, CLDN7, PRUNE1, TMEM164, GINS1, PTGER3, POLR3G, KRT7, TBC1D19, ARFRP1, PLAC8, DUS1L, ZNF250, SLC15A2, TDRD7, HPRT1,
VAMP2, DIP2C, GTF2B, SLC25A28, B3GALT4, GNS, ENPEP, IL1RAP, RBM7, NUP107, PGR, PARP4P2, SPRY1, HIRIP3, SLC25A10, CDKN1A, ISCA1, WDR1, KLF7, ADAM2, AREG, TTK, SRM, KIF23, IK,
WDR48, FAM3A, B4GALT2, KAT5, TPP1, RAB40B, ELK3, ST6GALNAC5, PUS1, PRMT2, PTPRE, PIGP, CDC25B, GRB14, TUBA1A, MAGED2, YIPF1, PCNX2, RHOBTB1, ZDHHC7, SPAG5, FANCF, IGHG1, ATG4A, RAP1GAP2,
MLH1, CDK2AP2, KMO, RNF103, EXO1, AP1B1, ATG4B, FXR2, TIMM10B, DBN1, PACSIN3, FPGS, PLD1, BMP7, MRTO4, DTYMK, VRK1, PPP1R14B, SGK3, WARS2, EPS8L1, RP11-244H3.2, CARD9, ICMT, GALNS,
SMG9, MAN1C1, BTG1, MET, RRM2, JHY, ELAPOR1, INSR, TPX2, EIF2S1, UBE2M, FANCG, CTNND1, RNASEH2A, HOMER3, FRY, ATF7IP, RALGPS1, MT1X, HTR2C, NAV2, CCDC28A, RETREG2, P2RY2, H4C15,
NOC2L, GADD45A, CCDC86, YRDC, BORA, SMC1A, CENPE, PSMB10, SUSD4, IRF3, SERPINB1, ORC6, FRAT1, MAPK9, ERCC5, RP11-700P18.1, UFL1, DPY19L4, PARP2, PRCP, CACYBP, TRAPPC6A, SULF1, COQ8A, ATP7A,
PIK3C3, SLC2A10, DUSP5, TTC23, GRB10, TOP2A, ADGRL2, TAGLN2, SLCO4C1, HMGCR, HSPA1A, ASNS, PLIN2, MSH2, ETNK2, ULK2, TNFRSF21, DUSP6, XPO4, MIR106B, CORO1A, BET1, PCBP4, MKRN1, KRCC1,
MYCL, ARMC6, PNRC2, PRRC2A, NELL2, SRSF8, MAP1B, TRPC1, CKAP2, TTC9, CENPS, NSUN5, TMEM45A, ACADSB, FAM110B, WWP1, ZNF33B, MAT2A, SFN, AQP3, NUDT13, SLC25A1, JPT1, PTCH1, PEA15,
TEDC2, SLC24A3, KIZ, NOP16, SEC23IP, APOLD1, TMT1A, PSPH, GABBR2, HAX1, MYO19, ANG, COMMD9, TUT7, SLC4A2, MINPP1, OFD1, PPP2R3A, POLD2, GFOD1, ZBTB10, ERAL1, NAMPT, RAI2, BLTP1,
GSS, PTP4A3, PLXNA1, BBC3, ATF3, DLEU2, ELF5, TBC1D9, SIDT2, CTR9, TJP3, HEATR6, CLN8, MAP6D1, ZNF710, CCNG1, SERINC4, AKTIP, EGFL7, HMGCL, PCNX4, CD44, IRAK1, B3GAT3, TSR1,
DELE1, MAP1S, CCNG2, ERBB4, EFCAB11, IRS2, WIPF1, EXD2, NUDT2, NEIL3, SUZ12P1, BACE1, MINK1, LETMD1, KDM5B, CBLB, TFPI2, FOXO1, MSMB, PPP4R3B, MYB, YARS1, SENP3, SPART, PCYT2,
ATP5MC2P1, PUS7, ACTR3B, GPC1, ZNF480, STON1, NIBAN1, DUSP13B, TBC1D8, PKIA, RFC3, NDST2, SLC16A3, DNAL4, SERPINE1, SLC16A1, PSMD14, ZNF285, H1-0, PLK4, SECISBP2L, MIR24-1, PUM2, DEF8, MRS2,
RTN1, IGBP1, DZIP3, PIK3R1, ACKR3, MIA2, PPAN, BIRC5, LMBRD1, GATAD2A, LMCD1, NCAPG, SOS2, MCM7, AP2S1, ACAA2, MELK, VAMP5, RAD51, PA2G4, RTN2, MICALL1, SRF, KREMEN2, SIRT1,
PAPSS2, RXRA, DXO, TIMM17A, NR2C1, YBX2, CHAF1A, SLC1A5, APBB2, DTNA, BDH2, BCL2L11, CTAGE8, SMPDL3A, PLK2, HNRNPD, SYNGR1, ABLIM3, RLN2, GOT1, RACGAP1, LAMB1, PES1, COPB1, ZNF318,
SLC35A5, TRIM2, C1orf115, TYRP1, HBP1, CASKIN2, APEH, RRP9, GTF2IRD2B, VLDLR, ID3, BEGAIN, NEDD9, VCPKMT, PIGV, ASS1, SRSF7, NSUN5P1, ALDOA, SEC61A2, EML3, COL4A6, PRR4, MAP2K6, RAD54B,
ARHGEF2, AGTR1, WIPI2, RETREG1, DPH5, ACAT2, TMPO, CLN3, CEP70, LMO2, POLA2, ACSS3, LRRC59, SLC29A3, MIR1227, ZNHIT6, PIP5K1B, CHORDC1, PIK3IP1, DMD, ZNF227, SLC39A14, DCTPP1, PLPP3, E2F8,
THNSL1, CIDEC, ZNF32, H2AC19, SUZ12, IARS1, MTM1, LTA4H, CDC6, CFLAR, FUT1, CDC45, BOLA2, SLC6A8, HABP4, TRIM52, PROS1, MAP7D1, UCHL5, DNAJC2, LTBP3, RNF43, EMC9, RB1CC1, NUDT11,
ZKSCAN1, COL5A1, WDR77, SHMT2, TNNT1, MID1IP1, KIF22, SYNGR3, SEH1L, CC2D1A, STIL, DIAPH2, ITGB1BP1, TUBB, NAGPA, GALE, ORC1, ATP2B4, AC003029.1, NF2, CHUK, SRRD, SCD, CALM3, GLCE,
DET1, IGF2BP2, CEBPG, KLHL21, H1-2, KHNYN, PHB1, POLD1, BRCA1, NR3C1, KDM7A, GUSB, CAST, CRADD, RLN1, RGS19, PLGRKT, AC008074.1, ECT2, ARIH2, DNAAF1, SELENOP, ASMTL, HARS1, OSGEPL1,
PLOD3, EIF4A2, H4C3, SHOC2, SLC4A7, PKP4, MIR671, CKS1B, NRP1, UBE3B, IFT25, RP11-163O17.1, ZNF74, URB2, GARS1, HMGN4, GLRX2, NUP58, ATP2C2, FAAP100, TXNIP, SNAPC3, ANXA3, KIAA0586, SUSD6,
DONSON, ATAD2, UBR2, ADARB1, CRYBB2, OSBPL9, UBE2D1, ATF6, KBTBD11, CUL4A, SMARCB1, NXT1, TRIB3, POLQ, KLHL24, DPM2, MIR22HG, RECQL4, PRKX, FADS3, FYCO1, CIC, WIPI1, KHSRP, B3GNT1,
KNTC1, MCM5, METTL25B, KCNJ8, DDX43, AKAP9, PHGDH, BYSL, BRIX1, PEX2, CHST12, SMTN, DKC1, PALS2, HMOX2, TCAF1, PLK1, TMEM158, RMDN3, IFT20, CNN2, OSR2, DLX2, TM2D3, AMD1,
PMAIP1, MGLL, COL21A1, H2AC17, MSMO1, CHEK1, RFX5, TLE5, IFITM1, BBOF1, PSMC3, RPGRIP1L, PPCDC, NABP2, GRK6, GALNT1, SHANK2, GTF2H5, LDLR, BCL6, ZKSCAN4, TUBB2A, FAM111A, CDR2L, SHQ1,
GPER1, KIF4A, IL27RA, IDH3A, DCUN1D2, ANKRD10, PSD4, REPS2, LPGAT1, KDM4A, HMBS, TGIF1, VDR, ALDH7A1, TLCD3A, TMEM131L, TCERG1, SELENBP1, FSCN1, DHRS2, PTRH2, FANCI, SLC25A11, ZWINT, CYP26B1,
CDC25C, CCNB1, MLPH
